Organism: Mus musculus
Source: miEAA, GO Annotations indirect mature

microRNAs (339):
mmu-miR-342-5p, mmu-miR-1906, mmu-miR-128-3p, mmu-miR-466d-3p, mmu-miR-344d-3p, mmu-miR-876-3p, mmu-miR-504-5p, mmu-miR-34a-5p, mmu-miR-466f-3p, mmu-miR-1894-3p, mmu-miR-759, mmu-miR-466o-3p, mmu-miR-466j, mmu-miR-182-5p, mmu-miR-294-5p, mmu-miR-124-5p, mmu-miR-1192, mmu-miR-5098, mmu-miR-130b-3p, mmu-miR-136-5p, mmu-miR-1191a, mmu-miR-292a-5p, mmu-miR-22-3p, mmu-let-7b-5p, mmu-miR-17-3p,
mmu-miR-34c-5p, mmu-miR-152-3p, mmu-miR-130a-3p, mmu-miR-101a-3p, mmu-miR-29b-1-5p, mmu-miR-146a-5p, mmu-miR-29a-3p, mmu-miR-126a-5p, mmu-miR-511-3p, mmu-miR-204-5p, mmu-miR-3102-5p, mmu-miR-1b-5p, mmu-miR-432, mmu-miR-3071-5p, mmu-miR-568, mmu-miR-466f, mmu-miR-3067-5p, mmu-miR-377-3p, mmu-miR-883a-5p, mmu-miR-5125, mmu-miR-192-5p, mmu-miR-466h-5p, mmu-miR-144-3p, mmu-miR-340-5p, mmu-miR-199a-3p,
mmu-miR-675-3p, mmu-miR-1198-5p, mmu-miR-3473c, mmu-miR-211-5p, mmu-miR-181a-5p, mmu-miR-1948-3p, mmu-miR-30d-5p, mmu-miR-23a-3p, mmu-miR-20b-5p, mmu-miR-329-3p, mmu-miR-470-5p, mmu-miR-26a-5p, mmu-miR-592-5p, mmu-miR-449c-5p, mmu-miR-34b-5p, mmu-miR-297c-5p, mmu-miR-101b-3p, mmu-miR-206-3p, mmu-miR-691, mmu-miR-669k-3p, mmu-miR-466l-3p, mmu-miR-30b-5p, mmu-miR-3471, mmu-miR-151-5p, mmu-miR-466e-5p,
mmu-miR-467h, mmu-miR-883a-3p, mmu-miR-3110-5p, mmu-miR-3064-3p, mmu-miR-105, mmu-miR-5110, mmu-miR-378a-3p, mmu-miR-292b-5p, mmu-miR-449b, mmu-miR-672-3p, mmu-miR-146a-3p, mmu-miR-539-5p, mmu-miR-541-5p, mmu-miR-381-3p, mmu-miR-17-5p, mmu-miR-210-3p, mmu-miR-467f, mmu-miR-450b-5p, mmu-miR-503-5p, mmu-miR-149-5p, mmu-miR-142a-5p, mmu-miR-107-3p, mmu-miR-1941-3p, mmu-miR-374c-5p, mmu-miR-301a-3p,
mmu-miR-302b-3p, mmu-miR-669c-3p, mmu-miR-466b-5p, mmu-miR-344e-3p, mmu-miR-125a-5p, mmu-miR-410-3p, mmu-miR-466k, mmu-miR-677-5p, mmu-miR-155-5p, mmu-miR-5127, mmu-miR-466m-3p, mmu-miR-16-5p, mmu-miR-466l-5p, mmu-miR-3098-5p, mmu-miR-466e-3p, mmu-miR-3960, mmu-miR-5135, mmu-miR-1907, mmu-miR-344f-5p, mmu-miR-148b-3p, mmu-miR-27a-3p, mmu-miR-27b-3p, mmu-miR-31-5p, mmu-miR-669n, mmu-miR-761,
mmu-miR-3064-5p, mmu-miR-362-3p, mmu-miR-421-3p, mmu-miR-19a-3p, mmu-miR-883b-3p, mmu-miR-546, mmu-miR-5101, mmu-miR-290a-5p, mmu-miR-3082-5p, mmu-miR-129-1-3p, mmu-miR-1264-5p, mmu-miR-3089-5p, mmu-miR-302a-3p, mmu-miR-15a-5p, mmu-miR-509-5p, mmu-miR-1190, mmu-miR-3966, mmu-miR-370-3p, mmu-miR-434-3p, mmu-miR-15b-5p, mmu-miR-143-3p, mmu-miR-448-5p, mmu-miR-298-5p, mmu-miR-129-2-3p, mmu-miR-297a-5p,
mmu-miR-295-3p, mmu-miR-362-5p, mmu-miR-3475-3p, mmu-miR-697, mmu-miR-3105-3p, mmu-miR-669j, mmu-miR-873a-5p, mmu-miR-145a-5p, mmu-miR-669a-3-3p, mmu-miR-337-3p, mmu-miR-495-3p, mmu-miR-804, mmu-miR-1187, mmu-miR-5114, mmu-miR-122-5p, mmu-miR-466i-3p, mmu-miR-96-5p, mmu-miR-1930-5p, mmu-miR-669b-5p, mmu-miR-669f-3p, mmu-miR-466i-5p, mmu-miR-369-3p, mmu-miR-98-5p, mmu-miR-3106-5p, mmu-miR-669a-3p,
mmu-miR-1912-3p, mmu-miR-881-3p, mmu-miR-5133, mmu-miR-684, mmu-miR-876-5p, mmu-miR-203-3p, mmu-miR-384-5p, mmu-miR-1971, mmu-miR-466c-3p, mmu-miR-214-3p, mmu-miR-291b-5p, mmu-miR-466q, mmu-miR-202-5p, mmu-miR-491-5p, mmu-miR-3087-3p, mmu-miR-3072-3p, mmu-miR-1a-3p, mmu-miR-3470a, mmu-miR-199a-5p, mmu-miR-351-5p, mmu-miR-33-5p, mmu-miR-875-3p, mmu-miR-466a-5p, mmu-miR-466n-3p, mmu-miR-376c-3p,
mmu-miR-190a-5p, mmu-miR-7b-5p, mmu-miR-148a-3p, mmu-miR-466p-5p, mmu-miR-451a, mmu-miR-26a-1-3p, mmu-miR-3074-5p, mmu-miR-669o-3p, mmu-miR-497a-5p, mmu-miR-124-3p, mmu-miR-466o-5p, mmu-miR-433-3p, mmu-miR-425-5p, mmu-miR-322-5p, mmu-miR-3085-3p, mmu-miR-129-5p, mmu-miR-493-3p, mmu-miR-686, mmu-miR-599, mmu-miR-291a-3p, mmu-miR-1968-5p, mmu-miR-466d-5p, mmu-miR-200a-3p, mmu-miR-294-3p, mmu-miR-674-5p,
mmu-miR-669m-3p, mmu-miR-29b-3p, mmu-miR-194-5p, mmu-miR-29c-3p, mmu-miR-188-3p, mmu-miR-669m-5p, mmu-miR-202-3p, mmu-miR-1964-5p, mmu-miR-30a-5p, mmu-miR-467e-5p, mmu-miR-363-5p, mmu-miR-669d-5p, mmu-miR-344-3p, mmu-miR-188-5p, mmu-miR-3961, mmu-miR-30c-5p, mmu-miR-693-3p, mmu-miR-125b-5p, mmu-miR-669i, mmu-miR-3057-3p, mmu-miR-1934-5p, mmu-miR-9-5p, mmu-miR-296-3p, mmu-miR-706, mmu-miR-135a-5p,
mmu-miR-467g, mmu-miR-342-3p, mmu-miR-878-5p, mmu-miR-590-3p, mmu-miR-494-3p, mmu-miR-154-5p, mmu-miR-1894-5p, mmu-miR-710, mmu-miR-1199-5p, mmu-miR-1903, mmu-miR-302d-3p, mmu-miR-466c-5p, mmu-miR-3971, mmu-miR-3572-3p, mmu-miR-1839-3p, mmu-miR-297b-3p, mmu-miR-141-3p, mmu-miR-1927, mmu-miR-374b-5p, mmu-miR-692, mmu-miR-712-5p, mmu-miR-291a-5p, mmu-miR-106a-5p, mmu-miR-1188-5p, mmu-miR-216a-5p,
mmu-miR-3108-5p, mmu-miR-343, mmu-miR-466f-5p, mmu-miR-709, mmu-miR-5129-5p, mmu-miR-297b-5p, mmu-miR-532-3p, mmu-miR-339-5p, mmu-miR-324-3p, mmu-miR-3470b, mmu-miR-133a-3p, mmu-miR-466n-5p, mmu-miR-3964, mmu-miR-215-5p, mmu-miR-466p-3p, mmu-miR-5112, mmu-miR-24-3p, mmu-miR-5134-5p, mmu-miR-335-3p, mmu-miR-19b-3p, mmu-miR-3103-3p, mmu-miR-301b-3p, mmu-miR-223-3p, mmu-miR-133b-3p, mmu-miR-466b-3p,
mmu-miR-3074-2-3p, mmu-miR-1955-3p, mmu-miR-3065-5p, mmu-miR-448-3p, mmu-miR-196a-5p, mmu-miR-344c-3p, mmu-miR-142a-3p, mmu-miR-1950, mmu-miR-150-5p, mmu-miR-871-5p, mmu-miR-539-3p, mmu-miR-1195, mmu-miR-195a-5p, mmu-miR-181b-5p, mmu-miR-3088-3p, mmu-miR-140-5p, mmu-miR-758-3p, mmu-miR-3473d, mmu-miR-201-5p, mmu-miR-1958, mmu-miR-1981-5p, mmu-miR-125b-2-3p, mmu-miR-449a-5p, mmu-miR-1936, mmu-miR-883b-5p,
mmu-miR-380-3p, mmu-miR-466a-3p, mmu-miR-483-5p, mmu-miR-1896, mmu-miR-673-5p, mmu-miR-139-5p, mmu-miR-487b-3p, mmu-miR-452-3p, mmu-let-7a-5p, mmu-miR-375-3p, mmu-miR-669h-3p, mmu-miR-30e-5p, mmu-miR-466m-5p, mmu-miR-665-3p

microRNA set: signal transduction (GO:0007165)
